GO term: saccharopine dehydrogenase (NADP+, L-lysine-forming) activity
Species: Xenopus tropicalis
Database: Gene Ontology annotations
Description: Catalysis of the reaction: L-saccharopine + H2O + NADP+ = 2-oxoglutarate + L-lysine + H+ + NADPH.
Identifier: GO:0047130
Parent terms: is a saccharopine dehydrogenase activity
Aspect: molecular function
Evidence codes: IEA electronic annotation

Genes annotated directly (1):
- aass (aminoadipate-semialdehyde synthase): enables, IEA
